Organism: Mus musculus
Source: Enrichr library ChEA 2022
Set type: target genes near binding peaks of a transcription factor in ChIP experiments
Resource: https://maayanlab.cloud/chea3/

Genes (1461):
Aagab, Abca3, Abcc4, Abcg1, Abhd8, Abl1, Acadl, Acbd6, Ccr10, Aco1, Acot1, Acot4, Acot7, Acox3, Acp5, Acsm3, Actb, Actg1, Actr1b, Actr2, Actr3, Actrt2, Acy3, Adad2, Adam23,
Adap1, Adat3, Adnp, Adpgk, Adra2c, Adrb3, Aebp1, Aebp2, Agfg1, Agrn, Agtrap, Ahnak, Akna, Akt1, Aldh3a2, Aldh9a1, Alg11, Alg2, Alms1, Aloxe3, Alpl, Ambra1, Anapc7, Ang, Angptl6,
Ankle2, Ankrd11, Ankrd13c, Ankrd33, Ankrd35, Ankrd52, Ankrd53, Ankrd6, Anks6, Ano10, Ano9, Ap1s1, Ap2a2, Ap3b1, Apbb2, Hap1, Apex2, Aplp1, Apobec2, Apoe, Aqr, Araf, Por, Arfrp1, Arhgap1,
Arhgap19, Arhgap8, Arhgdia, Arhgef10, Arhgef10l, Arhgef18, Arid1a, Arid3b, Arih1, Arl4a, Arl4d, Arl6, Armc5, Armcx1, Armcx3, Arpc1b, Arrdc2, Arsg, Asah1, Asb1, Asb6, Asb8, Asgr1, Ash2l, Aspscr1, Ass1,
Asxl1, Atad1, Atf1, Atf3, Atf4, Atf6, Atf7ip2, Atg16l2, Atg4c, Atg9b, Atp10d, Atp2a3, Atp4a, Atp6v0b, Aurkaip1, Aurkb, Avpi1, B3galnt1, B3gnt4, B3gnt7, B4galnt4, Bahcc1, Baiap2, Bax, Baz2a,
Bbs4, Bbx, Bcar1, Bcat2, Bcl3, Bclaf1, Bdkrb2, Becn1, Bend3, Birc2, Birc5, Blvra, Bmp4, Bmp8a, Bnc2, Bnip1, Bpnt1, Bptf, Brf1, Brpf1, Brpf3, Bsg, Btg1, C1s1, C2cd4b,
C3, C5ar1, Cab39, Cabin1, Cald1, Calm1, Calm2, Calr, Camk1d, Camk1g, Camta2, Capn11, Capn7, Capns1, Casp8, Casq2, Ccdc102a, Ccdc125, Ccdc6, Ccdc60, Ccdc88c, Ccin, Ccl24, Ccna2, Ccne2,
Ccni, Ccnl2, Ccny, Ccr6, Cd300lg, Cd37, Cd46, Cd55, Cd79a, Cd9, Cdc14a, Cdc20, Cdc23, Cdc50b, Cdh13, Cdhr1, Cdk18, Cdk8, Cdkn1c, Cdkn2aip, Cdkn2c, Cdsn, Cdt1, Ceacam18, Cenpa,
Cenpb, Cep55, Cep78, Cept1, Cfl2, Cgnl1, Chadl, Chchd10, Chd4, Chd8, Chd9, Chfr, Chgb, Chit1, Chka, Chmp4c, Chrnb2, Chst2, Chst4, Cidea, Cilp2, Cinp, Cisd3, Ciz1, Ckb,
Clasp1, Clca1, Clcn6, Clcn7, Cldn19, Cldn3, Cldn4, Clec12a, Clec3b, Clic1, Clps, Clptm1, Cltc, Cmtm3, Cmtm5, Cmtm6, Cmtm7, Cnn2, Cnn3, Cnnm3, Cnot6, Cnot8, Cog1, Cog2, Col13a1,
Col17a1, Col2a1, Commd7, Comp, Cops8, Coq2, Coro1c, Cox18, Cox6b2, Cpne2, Cpsf4l, Cpt1a, Cr1l, Cradd, Crebl2, Creg1, Crh, Crlf2, Crocc, Crtac1, Cryga, Crygd, Cryz, Csnk1e, Csrp1,
Csrp2, Cst7, Ctdsp2, Cth, Ctsf, Ctu2, Ctxn1, Cxxc5, Cyfip1, Cyp11b2, Cyp1b1, Cyp20a1, Cyp2s1, Dab1, Daxx, Dbi, Dcaf5, Dcakd, Dcp2, Dcst1, Dctpp1, Ddit4l, Ddr1, Ddx11, Ddx20,
Ddx6, Deaf1, Decr2, Dedd2, Cr2, Dennd1b, Dgkg, Cit, Dhrs7b, Hrh2, Dhx37, Dido1, Diras1, Dkk2, Dlgap3, Dlgap5, Dll3, Dmtf1, Dnajb1, Dnajb2, Dnajc1, Dnajc6, Dnajc7, Dock8, Dpp4,
Dppa3, Dpy19l4, Drc8, Dscc1, Dst, Dstn, Dstyk, Dtwd1, Dtx2, Dut, Dync1h1, Dync1li2, Dyrk3, Dzip3, Ect2, Ednra, Eef2, Eef2k, Efhb, Efnb3, Egf, Ehmt1, Eif1ad, Eif2b2, Eif2d,
Eif3k, Eif4a2, Eif5a, Elmo1, Elovl6, Enc1, Endog, Enpp7, Epas1, Ephb3, Ephx1, Ephx2, Epm2aip1, Eras, Erc2, Ergic1, Erlin1, Erp44, Erf, Etnk1, Etv1, Exd1, Exoc6b, Eya1, Ezr,
F11r, F13b, Fabp3, Fam110a, Fam120a, Fam131a, Fam161a, Fam193b, Fam20c, Fam98c, Fanca, Farsa, Fbl, Fbxl4, Fbxo11, Fbxo17, Fbxo2, Fbxo22, Fbxo9, Fcgbp, Fcgr2b, Fchsd2, Fem1a, Fezf2, Fgr,
Fhad1, Fhit, Fitm1, Flnb, Fmc1, Fmnl1, Fn1, Fndc3b, Foxj3, Foxn2, Frmpd1, Frrs1, Fubp3, Fuca2, Fus, Fxr2, Fxyd3, Fxyd7, Fzd5, Fzd6, G0s2, G3bp2, Gabpb2, Gabrb3, Gal3st3,
Gapdh, Gas1, Gclc, Gdap1, Gdf15, Gdf3, Gdi1, Gfpt2, Ghrh, Gins3, Gja1, Gja10, Gjb3, Gjb4, Gjb5, Gjc1, Gk5, Glg1, Gli2, Gli3, Glo1, Gls2, Glt1d1, Glul, Gmeb2,
Gnai3, Gnat1, Gnat2, Gnaz, Gng10, Gng3, Gnpnat1, Gns, Golm1, Gorasp2, Gosr1, Got2, Gpbp1l1, Gpd2, Gphn, Gpr108, Gpr135, Gpr149, Gpr20, Gpr35, Gpr4, Gpr45, Gpr6, Gpr75, Gprc5c,
Gprin2, Gpt2, Grin3b, Grk4, Grn, Gse1, Gtf2i, Gtf2ird1, Gtf2ird2, Gtf3c6, Gtpbp6, Guca1a, Guca2a, Habp4, Hadha, Hapln3, Hapln4, Has3, Hck, Hcn3, Hdac1, Hdac11, Hdgf, Hdlbp, Herc2,
Hes1, Hesx1, Hhat, Higd1b, Hira, Hk2, Hltf, Hmg20b, Hmgb1, Hmox1, Hnrnph1, Hnrnpu, Homer3, Homez, Hook2, Hoxb13, Hrc, Hrk, Hs3st1, Hs6st1, Hsd17b11, Hsh2d, Hsp90aa1, Hsp90ab1, Hspa4,
Hspa8, Hspb1, Hspb7, Hspe1, Hspg2, Htt, Hvcn1, Hyls1, Ica1l, Id1, Id4, Ier2, Ifitm1, Ifitm3, Ifnar1, Ift80, Igfals, Igfbp2, Igfbpl1, Igsf21, Igsf9, Il20ra, Il4, Il6st, Immp2l,
Impdh1, Ing1, Ing2, Inha, Inhbb, Inhbc, Ino80d, Rif1, Insm1, Ints3, Ipmk, Ipo4, Iqsec3, Irf2bp1, Irf2bp2, Isyna1, Itga5, Itga6, Itgb3, Itgb5, Itpa, Itpk1, Itpkc, Itpr3, Jag1,
Jakmip1, Jam2, Jkamp, Jtb, Junb, Kank3, Katnal1, Kbtbd3, Kbtbd8, Kcnab2, Kcnc1, Kcng3, Kcnh3, Kcnj10, Kcnj3, Kcnj9, Kcnk1, Kcnk13, Kcnn3, Kctd10, Kctd11, Kctd15, Kctd3, Kdelr1, Kdelr3,
Kdm1a, Kdm1b, Kdm6b, Khdrbs3, Kif21b, Kif2c, Klf13, Klf2, Klf3, Klf9, Klhl2, Klhl22, Klhl34, Klhl35, Klhl5, Klk4, Klk7, Kncn, Kras, Krt72, Krtap10-10, Krtap5-1, Krtdap, L1td1, L2hgdh,
Lag3, Lamc1, Lamc2, Lap3, Lars2, Lats2, Lax1, Ldb1, Ldha, Ldhd, Lefty2, Lekr1, Leng1, Leng9, Letmd1, Lgals3, Lgi2, Lgr4, Lhx9, Limk1, Lims1, Lin54, Tgs1, Litaf, Lmna,
Lmo2, Lnpep, Lonrf2, Loxl1, Lpar6, Lpin3, Lrch4, Lrp2, Lrp8, Lrrc15, Lrrc23, Lrrc8a, Lrrc8d, Lrtm2, Lrwd1, Lsm10, Lsr, Lst1, Ly6e, Ly75, Lyl1, Lypd3, Lypla1, Lzts1, Mab21l2,
Madd, Mafg, Magi3, Maml1, Maneal, Gck, Mapk1, Marveld1, Mat2b, Matn3, Mavs, Max, Mbtps2, Mc3r, Mcm9, Mea1, Med24, Med26, Mef2b, Meis2, Meis3, Memo1, Mep1b, Metap2, Mex3b,
Mfap2, Mfn2, Mgat4a, Mgat5, Mgrn1, Mical3, Mlana, Mlec, Mlf2, Mllt11, Mme, Mmp17, Mmp19, Mn1, Mobp, Mos, Mog, Morc1, Morc3, Morf4l2, Morn3, Moxd1, Mpo, Mreg, Mrpl1,
Mrpl45, Mrps23, Mrps30, Mrps9, Ms4a10, Msh2, Msh4, Msh6, Msmb, Msto1, Mthfd2l, Mtif3, Mtmr10, Mtmr12, Mtmr3, Mtmr7, Mtr, Mtus2, Myadm, Mybl2, Mycn, Myh14, Myh3, Myh9, Myl6b,
Mynn, Myo1e, Myo7b, Myoz1, Myrip, N4bp1, Naa25, Nacc1, Naf1, Naif1, Nampt, Nanog, Nars2, Nav2, Nbeal1, Nbn, Ncoa3, Ndrg3, Ndrg4, Ndufa1, Ndufa13, Ndufab1, Ndufaf4, Ndufv2, Necap2,
Nefm, Nek5, Nes, Neurog3, Nf2, Nfat5, Nfatc2ip, Nfe2l2, Nfkb1, Nfkbia, Nfs1, Ngdn, Ngfr, Nhej1, Nhlh1, Nhlrc1, Nhsl1, Ninj2, Nkain3, Nkain4, Nkx6-2, Nln, Nlrc3, Nme5, Nnat,
Nodal, Nog, Nol9, Nosip, Notch1, Npc1l1, Npc2, Npepps, Npm2, Npr1, Npr2, Nqo2, Nr2f1, Nr4a3, Nr5a1, Nrsn1, Nsl1, Nsmce4a, Nt5dc1, Nt5dc2, Nuak2, Nub1, Nudcd2, Nudt1, Nudt19,
Nudt5, Nufip2, Nup98, Nvl, Nxn, Nynrin, Ociad1, Odc1, Ogt, Onecut1, Ooep, Optn, Id3, Orai2, Osbp, Otud4, Otud7b, Oxtr, Pa2g4, Pacsin2, Pafah2, Pak4, Pank4, Paqr4, Pard6g,
Parp1, Parp14, Patz1, Pax6, Paxip1, Pcdh8, Pcdha7, Pcdhb14, Pcdhb5, Pcdhga12, Pcgf1, Pcgf6, Pcmtd1, Pdcd7, Pdcl, Pde2a, Pde4dip, Pdgfa, Pdha1, Pdia3, Pdik1l, Pdk1, Pdlim1, Pdyn, Pdzd8,
Pebp1, Peg10, Peg3, Pepf, Perp, Pes1, Pex3, Pfkfb3, Pfn1, Phc1, Phc2, Phlda3, Phlpp1, Pi16, Pi4k2b, Pias2, Pias4, Pif1, Pigz, Pik3c2b, Pik3ip1, Pik3r4, Pim1, Pim3, Pink1,
Pip5k1b, Pkn2, Pkn3, Pkp4, Pla2g12a, Pla2g12b, Pla2g1b, Plaur, Plcd3, Pld3, Pld6, Plek2, Plekha1, Plekhf2, Plekhm1, Plin3, Plk3, Pllp, Plscr1, Plxna2, Pm20d1, Pmaip1, Pms1, Pmvk, Pno1,
Pnp, Pnrc1, Podxl, Poldip3, Polr3b, Polr3gl, Polrmt, Pomt2, Porcn, Pou4f2, Pou4f3, Pou5f1, Ppard, Ppdpf, Ppef2, Ppil3, Ppip5k1, Ppm1f, Ppp1r12b, Ppp1r15b, Ppp1r16b, Ppp2r5c, Pramel12, Pramel13, Prcc,
Prdm9, Prdx1, Prep, Prg4, Rax, Prpf3, Prpf38b, Prr3, Prss38, Prss48, Psat1, Psma1, Psma3, Psmb5, Psmc2, Psmd1, Psmg3, Psph, Ptbp1, Ptch1, Ptger1, Ptger2, Ptger4, Ptk7, Ptma,
Ptpn12, Ptpn3, Ptprj, Ptprs, Pycard, Pzp2, Qprt, Qsox1, Qtrt1, Rab11fip5, Rab12, Rab27a, Rab2a, Rab44, Rab4a, Rab5b, Rabep2, Rabggtb, Rabif, Rad23b, Ralb, Ralgapa1, Ralgps2, Raly, Rap1gap2,
Rapgef5, Rarg, Rassf8, Rb1cc1, Rbbp5, Rbbp7, Rbl1, Rbm14, Rbm45, Rbm6, Rbmxl2, Rbpms, Rcn1, Rcan3, Rcor2, Rdm1, Recql, Reep3, Rel, Rell2, Rerg, Resp18, Rest, Retn, Rev3l,
Rexo4, Rfc5, Rfwd3, Rfx5, Rfxap, Rgma, Rgs20, Rhof, Rhpn2, Ric8b, Rimbp2, Ring1, Rmnd5b, Rnasel, Rnd3, Rnf10, Rnf114, Rnf121, Rnf125, Rnf169, Rnf220, Snurf, Rpain, Rpe, Rpl11,
Rpl22l1, Rpl30, Rpl36al, Rpl7l1, Rprd2, Rps14, Rps19, Rps19bp1, Rps6ka1, Rpusd2, Rrn3, Rsf1, Rsph1, Rsrc1, Rtel1, Rtp3, Rundc3b, Runx1t1, Rusc1, Rybp, S100a6, S1pr2, Sall4, Samm50, Sbf2,
Sbsn, Scand1, Sccpdh, Scg3, Schip1, Scrn2, Sdc4, Sdcbp, Sdsl, Sec11a, Sec24c, Sec24d, Sec61g, Sele, Sema6a, Sephs2, Serinc3, Spic, Serpine1, Serping1, Sesn2, Setd7, Sf3b1, Sap130, Sfrp2,
Sfrp4, Sftpd, Sgk1, Spp1, Sh3gl2, Sh3rf3, Shf, Shisa5, Sigirr, Sigmar1, Sipa1l1, Sirt1, Sirt4, Ska1, Skap2, Slc10a1, Slc10a7, Slc12a4, Slc12a5, Slc12a9, Slc17a7, Slc17a9, Slc19a3, Slc1a4, Slc22a13,
Slc25a1, Slc25a3, Slc25a34, Slc25a36, Slc25a40, Slc25a41, Slc27a1, Slc29a1, Slc2a1, Slc2a8, Slc30a2, Slc30a3, Slc38a2, Slc38a7, Slc39a10, Slc39a3, Slc41a1, Slc46a3, Slc5a1, Slc5a11, Slc5a3, Slc75a1, Slc7a3, Slc8a2, Slc9a1,
Slc9a4, Sltm, Smad7, Smap2, Smarcd1, Smtn, Smtnl2, Smurf2, Snap25, Sncb, Snrpa, Snrpd2, Snrpd3, Snrpe, Snta1, Snx3, Snx32, Socs2, Socs3, Sod1, Sos1, Sox1, Sox15, Sox2, Sox21,
Sox4, Sp1, Spag6, Spata24, Spata3, Spata9, Spatc1, Spc24, Spef1, Spire2, Spns3, Spock1, Spred1, Spred2, Spred3, Spry4, Spryd4, Spsb4, Src, Add1, Srgap1, Srgap3, Srpk1, Srprb, Srrm4,
Ss18, Ssr2, Sstr2, Ssx2ip, St3gal4, St6galnac2, St6galnac3, St6galnac6, Stac2, Stag1, Stap2, Stat1, Stat5b, Stk11ip, Stk25, Stk35, Stmn1, Stmn2, Stmn3, Stx16, Stx3, Sugt1, Sulf2, Sumf2, Sun1,
Sun2, Supt3, Supt5, Susd2, Syce1, Syngr1, Synj2, Sytl2, Tal1, Taok2, Tardbp, Tars2, Tasp1, Tbc1d10b, Tbc1d13, Tbc1d17, Tbc1d9, Tbx3, Tcea1, Tcea3, Tcf19, Tcf25, Tcf3, Tcf7l1, Tcfl5,
Tchh, Tead4, Tecr, Tektl1, Terf2, Tesk2, Tfb2m, Tfpi, Tgfb1, Tgif1, Tgif2, Tgm2, Thap2, Thap4, Them4, Thpo, Thrsp, Tia1, Tial1, Tiprl, Tjap1, Tktl1, Tle3, Tll1, Tm4sf1,
Tm6sf1, Tm9sf3, Tm9sf4, Tmbim6, Tmc8, Tmcc2, Tmco4, Tmed4, Tmed9, Tmem126b, Tmem131, Tmem132d, Tmem135, Tmem143, Tmem144, Tmem147, Tmem151b, Tmem154, Tmem171, Tmem177, Tmem179, Tmem183a, Tmem19, Tmem220, Tmem223,
Tmem39a, Tmem44, Tmem50b, Tmem60, Tmem64, Tmem87b, Tmem89, Tmem97, Tmpo, Tmprss5, Tmtc2, Tmx4, Tnfsfm13, Tnnt1, Tomm20, Tor1b, Tor3a, Tph2, Tpp2, Tpst1, Tpst2, Traf4, Trappc5, Treh, Trh,
Trim17, Trim26, Trim60, Trim68, Trim7, Trio, Trip12, Trpm2, Trpm4, Trpm7, Tsen2, Tspan32, Tspan5, Tstd1, Ttk, Ttc12, Ttc14, Ttc17, Ttc34, Ttc39a, Ttc39b, Ttc4, Ttl, Ttll1, Ttr,
Ttyh2, Tuba1b, Tube1, Tuft1, Twf2, Txlnb, Txndc9, Uba2, Ubb, Ube2g2, Ube2j2, Ube2q1, Ube2v2, Ubl3, Ubl7, Ubr1, Uchl3, Uck2, Ucp2, Ugt1a5, Ugt3a1, Ugt3a2, Unc13b, Unc13d, Upf1,
Upk1a, Upk3b, Upp1, Urm1, Urod, Usp10, Usp13, Usp48, Uspl1, Utf1, Utp3, Uxs1, Vamp5, Vcp, Vcpip1, Vgll4, Vmo1, Vpreb1a, Vps11, Vps36, Vsig2, Vsig8, Vsnl1, Vstm2l, Vsx1,
Wasf2, Wasf3, Wdr18, Wdr47, Wdr48, Wdr82, Wee1, Wfdc1, Wfdc11, Wnt10a, Wnt3a, Wtap, Wwp1, Wwtr1, Xiap, Xkr5, Xkr7, Xpnpep1, Xpo1, Xrcc5, Xylt2, Ywhag, Ywhaz, Zap70, Zbtb10,
Zbtb16, Zbtb33, Zbtb34, Zbtb44, Zbtb45, Zbtb7b, Zbtb7c, Zbtb8a, Zbtb8b, Zc3h12a, Zcchc17, Zcchc3, Zdhhc11, Zdhhc19, Zdhhc22, Zfat, Zfhx2, Zfp1, Zfp36l1, Zfp42, Zfp57, Zkscan4, Zmat4, Zmym1, Zmynd8,
Znhit2, Znrf1, Zranb1, Zscan18, Zscan21, Zscan22, Zscan5b, Zswim1, Zxdb, Zyg11b

Gene list: KAP1 27257070 Chip-Seq ESCs Mouse
Study: PMID:27257070
